# volume-sensitive chloride channel activity (GO:0072320)

Organism: Homo sapiens
Source: miEAA, GO Annotations indirect mature

microRNAs (138):
hsa-miR-6888-5p, hsa-miR-302c-3p, hsa-miR-301a-3p, hsa-miR-4770, hsa-miR-4782-5p, hsa-miR-5706, hsa-miR-548ai, hsa-miR-548b-3p, hsa-miR-4282, hsa-miR-891a-3p, hsa-miR-7160-5p, hsa-miR-511-5p, hsa-miR-613, hsa-miR-4635, hsa-miR-5582-3p, hsa-miR-4646-3p, hsa-miR-4756-3p, hsa-miR-516b-5p, hsa-miR-183-3p, hsa-miR-4776-5p, hsa-miR-539-5p, hsa-miR-1915-3p, hsa-miR-302b-3p, hsa-miR-6738-5p, hsa-miR-548an,
hsa-miR-190a-3p, hsa-miR-570-5p, hsa-miR-4433b-5p, hsa-miR-520e-3p, hsa-miR-6830-3p, hsa-miR-4484, hsa-miR-372-3p, hsa-miR-206, hsa-miR-302a-3p, hsa-miR-3909, hsa-miR-573, hsa-miR-4671-3p, hsa-miR-6088, hsa-miR-186-5p, hsa-miR-410-3p, hsa-miR-3616-5p, hsa-miR-7-1-3p, hsa-miR-3668, hsa-miR-192-5p, hsa-miR-1277-5p, hsa-miR-1233-3p, hsa-miR-548ag, hsa-miR-520d-3p, hsa-miR-6837-5p, hsa-miR-548ba,
hsa-miR-1914-3p, hsa-miR-6815-5p, hsa-miR-6852-3p, hsa-miR-6073, hsa-miR-150-5p, hsa-miR-6128, hsa-miR-3185, hsa-miR-4428, hsa-miR-548m, hsa-miR-519a-3p, hsa-miR-122b-5p, hsa-miR-5011-5p, hsa-miR-7843-5p, hsa-miR-656-3p, hsa-miR-4663, hsa-miR-7-2-3p, hsa-miR-6781-5p, hsa-miR-548n, hsa-miR-195-3p, hsa-miR-8077, hsa-miR-3133, hsa-miR-519b-3p, hsa-miR-215-5p, hsa-miR-3666, hsa-miR-6883-5p,
hsa-miR-651-3p, hsa-miR-495-3p, hsa-miR-10a-5p, hsa-miR-16-2-3p, hsa-miR-6846-3p, hsa-miR-4632-5p, hsa-miR-218-5p, hsa-miR-6865-5p, hsa-miR-519c-3p, hsa-miR-6764-5p, hsa-miR-3201, hsa-miR-555, hsa-miR-4468, hsa-miR-3918, hsa-miR-520c-3p, hsa-miR-2355-5p, hsa-miR-4473, hsa-miR-520a-3p, hsa-miR-302e, hsa-miR-4436b-3p, hsa-miR-6879-5p, hsa-miR-6735-5p, hsa-miR-4728-5p, hsa-miR-4685-5p, hsa-miR-302d-3p,
hsa-miR-454-3p, hsa-miR-373-3p, hsa-miR-335-5p, hsa-miR-5194, hsa-miR-875-3p, hsa-miR-6785-5p, hsa-miR-6895-5p, hsa-miR-3182, hsa-miR-301b-3p, hsa-miR-15a-5p, hsa-miR-3620-3p, hsa-miR-339-5p, hsa-miR-6753-5p, hsa-miR-1-3p, hsa-miR-1296-5p, hsa-miR-149-3p, hsa-miR-484, hsa-miR-148b-3p, hsa-miR-130b-3p, hsa-miR-10b-5p, hsa-miR-564, hsa-miR-4535, hsa-miR-9-5p, hsa-miR-143-3p, hsa-miR-130a-3p,
hsa-miR-3665, hsa-miR-1299, hsa-miR-4529-3p, hsa-miR-6768-3p, hsa-miR-6748-3p, hsa-miR-4520-2-3p, hsa-miR-7850-5p, hsa-miR-711, hsa-miR-3127-5p, hsa-miR-4295, hsa-miR-5688, hsa-miR-520b-3p, hsa-miR-628-5p
